Relations of Homo sapiens GRPEL2 in curated interaction databases, through Pathway Commons

GRPEL2 interacts with CDV3 (BioGRID) [PMID 35831314]; CUL3 (BioGRID) [PMID 35563538]; DBT (IntAct/BioGRID) [PMID 26186194, 28514442, 33961781]; DDX1 (BioGRID) [PMID 35831314]; DDX54 (BioGRID) [PMID 33961781]; ELAVL1 (BioGRID) [PMID 19322201]; FMC1 (IntAct/BioGRID) [PMID 26186194, 28514442, 33961781]; GNLY (BioGRID) [PMID 33961781]; GRPEL1 (IntAct/BioGRID) [PMID 26186194, 28514442, 33961781, 35831314]; HSCB (IntAct/BioGRID) [PMID 28380382]; HSPA4 (HPRD) [PMID 9694873]; HSPA9 (BioGRID) [PMID 35831314]; LYRM7 (BioGRID) [PMID 26186194]; MMUT (IntAct/BioGRID) [PMID 26186194, 28514442]; MRM1 (IntAct/BioGRID) [PMID 26186194, 28514442, 33961781]; NDUFAF5 (IntAct/BioGRID) [PMID 26186194, 28514442, 33961781]; NR3C1 (BioGRID) [PMID 31182584]; OXLD1 (IntAct/BioGRID) [PMID 26186194, 28514442, 33961781]; PAFAH1B1 (BioGRID) [PMID 35831314]; RECQL (BioGRID) [PMID 35831314]; RECQL4 (BioGRID) [PMID 29229926]; SEC31A (BioGRID) [PMID 35831314]; SPX (BioGRID) [PMID 33961781]; TIMM44 (BioGRID) [PMID 35831314]; YES1 (BioGRID) [PMID 26186194].
GRPEL2 is in a complex with DNAJC15 (IntAct) [PMID 10339406, 14681455, 32074073]; DNAJC19 (IntAct) [PMID 10339406, 14681455, 32074073]; GRPEL1 (IntAct/CORUM) [PMID 10339406, 14681455, 28848044, 32074073]; HSPA9 (IntAct/CORUM) [PMID 10339406, 14681455, 28848044, 32074073]; PAM16 (IntAct) [PMID 10339406, 14681455, 32074073]; ROMO1 (IntAct) [PMID 10339406, 14681455, 32074073]; TIMM17A (IntAct) [PMID 10339406, 14681455, 32074073]; TIMM17B (IntAct) [PMID 10339406, 14681455, 32074073]; TIMM21 (IntAct) [PMID 10339406, 14681455, 32074073]; TIMM23 (IntAct) [PMID 10339406, 14681455, 32074073]; TIMM44 (IntAct/CORUM) [PMID 10339406, 14681455, 28848044, 32074073]; TIMM50 (IntAct) [PMID 10339406, 14681455, 32074073].